abnormal inguinal lymph node morphology
Mus musculus, Mouse Genome Informatics, Mammalian Phenotype annotations of single-gene genotypes

any structural anomaly of the lymph nodes located in the groin area

Identifier: MP:0002353
Parent terms: is a abnormal peripheral lymph node morphology
Child terms with annotated genes: absent inguinal lymph nodes (10); enlarged inguinal lymph nodes (8); small inguinal lymph nodes (6)

Genes whose perturbation gives this phenotype (3):
- Runx1 (runt related transcription factor 1): Runx1<tm3Itan>/Runx1<tm3Itan> PMID:21178013
- Rag1 (recombination activating 1): Rag1<tm1Mom>/Rag1<tm1Mom> PMID:1547488
- Nfkb1 (nuclear factor of kappa light polypeptide gene enhancer in B cells 1, p105): Nfkb1<tm1Sley>/Nfkb1<tm1Sley> PMID:19060899

Further genes annotated to more specific terms (22):
- Cebpb (CCAAT/enhancer binding protein beta)
- Cxcl13 (C-X-C motif chemokine ligand 13)
- Cxcr5 (C-X-C motif chemokine receptor 5)
- Gpr132 (G protein-coupled receptor 132)
- Hr (Hr, lysine demethylase and nuclear receptor corepressor)
- Ikzf1 (IKAROS family zinc finger 1)
- Il6st (interleukin 6 signal transducer)
- Il7 (interleukin 7)
- Irf2 (interferon regulatory factor 2)
- Lta (lymphotoxin A)
- Ltb (lymphotoxin B)
- Map3k14 (mitogen-activated protein kinase kinase kinase 14)
- Mmd (monocyte to macrophage differentiation-associated)
- Nfkb2 (nuclear factor of kappa light polypeptide gene enhancer in B cells 2, p49/p100)
- Nos2 (nitric oxide synthase 2, inducible)
- Plcd1 (phospholipase C, delta 1)
- Prkch (protein kinase C, eta)
- Rab13 (RAB13, member RAS oncogene family)
- Rag2 (recombination activating gene 2)
- Rorc (RAR-related orphan receptor gamma)
- Tnf (tumor necrosis factor)
- Tox (thymocyte selection-associated high mobility group box)
